Phenotype: utilization of carbon source: absent (proline)
Species: Candida albicans SC5314
Database: Candida Genome Database phenotype annotations
Parent terms: is a utilization of carbon source: absent

Genes whose perturbation gives this phenotype (1):
- GDH2 (glutamate dehydrogenase (NAD(+))): null, homozygous diploid, classical genetics PMID:30992998
